# AV node cell to bundle of His cell communication by electrical coupling

Organism: Rattus norvegicus
Source: Gene Ontology annotations
Aspect: biological process
Evidence codes: IEA electronic annotation; ISO sequence orthology

The process that mediates signaling interactions between an AV node cardiomyocyte and a bundle of His cardiac muscle cell by transfer of current between their adjacent cytoplasms via intercellular protein channels.

Genes annotated directly (3):
- Gja5 (gap junction protein, alpha 5): involved in, IEA; ISO
- Gjc1 (gap junction protein, gamma 1): involved in, ISO
- Gjd3 (gap junction protein, delta 3): involved in, ISO

Shown not to apply (1):
- Gjd3 : involved in, ISO

Identifier: GO:0086053
Synonyms: atrioventricular node cell to bundle of His cell communication by electrical coupling
Parent terms: is a cell communication by electrical coupling involved in cardiac conduction; is a AV node cell to bundle of His cell communication
